# MP_ABNORMAL_DENDRITIC_CELL_CHEMOTAXIS

Organism: Mus musculus
Source: MSigDB 2026.2.Mm, Mammalian Phenotype Ontology

anomaly in the movement of a dendritic cell in response to an external stimulus

Members (11):
Ifng, Ccl2, Ccr7, Plcg2, Fscn1, Fpr2, Marco, Flt3l, Hpse, Ccrl2, Ccr2

Exact source: MP:0010740
